structural constituent of active zone
Homo sapiens, Harmonizome dataset SynGO Synaptic Gene Annotations

Set type: biological term
Association: gene-biological terms associations from curated gene annotations
Measurement: association by literature curation

Genes (8):
RIMS2, RIMS1, RIMBP2, ERC2, BSN, ERC1, CTBP2, PCLO
